Trp53 (transformation related protein 53)
Mus musculus, TransmiR v3, ChIP-seq

Level 1: binding at a predicted promoter (118):
mmu-let-7a-2, mmu-let-7e, mmu-mir-100, mmu-mir-101c, mmu-mir-106b, mmu-mir-1191b, mmu-mir-1192, mmu-mir-12178, mmu-mir-12180, mmu-mir-12185, mmu-mir-12187, mmu-mir-12194, mmu-mir-12197, mmu-mir-12198, mmu-mir-12201, mmu-mir-124-3, mmu-mir-1251, mmu-mir-125a, mmu-mir-125b-1, mmu-mir-130c, mmu-mir-137, mmu-mir-138-2, mmu-mir-147, mmu-mir-149, mmu-mir-152,
mmu-mir-192, mmu-mir-194-2, mmu-mir-1969, mmu-mir-1970b, mmu-mir-200a, mmu-mir-200b, mmu-mir-216b, mmu-mir-25, mmu-mir-2861, mmu-mir-28c, mmu-mir-29a, mmu-mir-29b-1, mmu-mir-3057, mmu-mir-3062, mmu-mir-3075, mmu-mir-3082, mmu-mir-3100, mmu-mir-3110, mmu-mir-339, mmu-mir-342, mmu-mir-3473c, mmu-mir-34b, mmu-mir-34c, mmu-mir-3960, mmu-mir-3965,
mmu-mir-423, mmu-mir-429, mmu-mir-465b-1, mmu-mir-465b-2, mmu-mir-465c-1, mmu-mir-465c-2, mmu-mir-465d, mmu-mir-484, mmu-mir-493, mmu-mir-5104b, mmu-mir-5108, mmu-mir-5124a, mmu-mir-5125, mmu-mir-5127, mmu-mir-5621, mmu-mir-592, mmu-mir-6236, mmu-mir-6337, mmu-mir-6339, mmu-mir-6345, mmu-mir-6352, mmu-mir-6362, mmu-mir-6365, mmu-mir-6413, mmu-mir-6546,
mmu-mir-6769b, mmu-mir-678, mmu-mir-682, mmu-mir-688, mmu-mir-6902, mmu-mir-6910, mmu-mir-692-1, mmu-mir-6920, mmu-mir-6921, mmu-mir-6922, mmu-mir-6925, mmu-mir-6926, mmu-mir-6933, mmu-mir-6941, mmu-mir-6949, mmu-mir-6953, mmu-mir-6955, mmu-mir-6962, mmu-mir-6973b, mmu-mir-6977, mmu-mir-6996, mmu-mir-6998, mmu-mir-7002, mmu-mir-7013, mmu-mir-7020,
mmu-mir-7040, mmu-mir-7044, mmu-mir-7062, mmu-mir-7070, mmu-mir-7118, mmu-mir-7211, mmu-mir-7216, mmu-mir-7223, mmu-mir-744, mmu-mir-759, mmu-mir-7647, mmu-mir-7687, mmu-mir-7688, mmu-mir-7a-2, mmu-mir-802, mmu-mir-8115, mmu-mir-93, mmu-mir-99b

Level 2: binding at a promoter supported by high-throughput data (51):
- mmu-mir-1929
- mmu-mir-1949
- mmu-mir-1954
- mmu-mir-207
- mmu-mir-2139
- mmu-mir-301a
- mmu-mir-3066
- mmu-mir-3084-1
- mmu-mir-3094
- mmu-mir-30a
- mmu-mir-30c-2
- mmu-mir-33
- mmu-mir-343
- mmu-mir-3473d
- mmu-mir-3569
- mmu-mir-5128
- mmu-mir-5134
- mmu-mir-6353
- mmu-mir-6538
- mmu-mir-6541
- mmu-mir-677
- mmu-mir-687
- mmu-mir-6900
- mmu-mir-6905
- mmu-mir-6951
- mmu-mir-6952
- mmu-mir-6965
- mmu-mir-6967-1
- mmu-mir-6967-2
- mmu-mir-697
- mmu-mir-6979
- mmu-mir-698
- mmu-mir-6984
- mmu-mir-6990
- mmu-mir-6999
- mmu-mir-7001
- mmu-mir-7009
- mmu-mir-7017
- mmu-mir-7026
- mmu-mir-7030
- mmu-mir-7033
- mmu-mir-7063
- mmu-mir-7073
- mmu-mir-7088
- mmu-mir-7090
- mmu-mir-719
- mmu-mir-7649
- mmu-mir-7651
- mmu-mir-7655
- mmu-mir-7674
- mmu-mir-8098
